GO term: dolichyl-phosphate-mannose-protein mannosyltransferase Pmt1p-Pmt2p dimer complex
Species: Saccharomyces cerevisiae S288C
Database: Gene Ontology annotations
Description: A protein dimer complex that possesses dolichyl-phosphate-mannose-protein mannosyltransferase activity and, in S. cerevisiae, is composed of Pmt1p-Pmt2p.
Identifier: GO:0097582
Parent terms: is a dolichyl-phosphate-mannose-protein mannosyltransferase complex
Aspect: cellular component
Evidence codes: IDA direct assay; IPI physical interaction

Genes annotated directly (2):
- PMT1 (dolichyl-phosphate-mannose-protein mannosyltransferase PMT1): part of, IDA PMID:12551906; IPI PMID:12551906; IPI with PMT2 PMID:21956107; IPI with PMT2 PMID:8543034
- PMT2 (dolichyl-phosphate-mannose-protein mannosyltransferase PMT2): part of, IDA PMID:12551906; IPI PMID:12551906; IPI with PMT1 PMID:21956107; IPI with PMT1 PMID:8543034
